Organism: Mus musculus
Source: MSigDB 2026.2.Mm, Mammalian Phenotype Ontology

Members (6):
- Atp7a (ATPase, copper transporting, alpha polypeptide)
- Ccs (copper chaperone for superoxide dismutase)
- Dsel (dermatan sulfate epimerase-like)
- Fgf10 (fibroblast growth factor 10)
- Lpin1 (lipin 1)
- Tpi1 (triosephosphate isomerase 1)

Gene set: MP_ABNORMAL_LUNG_ENZYME_COENZYME_ACTIVITY
altered ability of any enzyme or their cofactors, to act as catalysts to induce chemical changes in other substances in the lung
Exact source: MP:0014953
